nuclear export
Macaca mulatta, Gene Ontology annotations

The directed movement of substances out of the nucleus.

Identifier: GO:0051168
Synonyms: export from nucleus; nucleus export; substance nuclear export
Parent terms: is a nucleocytoplasmic transport
Child terms with annotated genes: ribosomal subunit export from nucleus (17); RNA export from nucleus (61); protein export from nucleus (24)
Aspect: biological process
Evidence codes: IBA biological aspect of ancestor; IEA electronic annotation

Genes annotated directly (4):
- RANGAP1 (Ran GTPase activating protein 1): involved in, IEA; IBA
- RANBP1 (RAN binding protein 1): involved in, IBA
- RANBP2 (RAN binding protein 2): involved in, IBA
- RITA1 (RBPJ interacting and tubulin associated 1): involved in, IEA; IBA

Genes annotated directly: involved in, IEA (14):
- ATXN1 (ataxin 1)
- CDKN1B (cyclin dependent kinase inhibitor 1B)
- EIF4E (eukaryotic translation initiation factor 4E)
- FGF17 (fibroblast growth factor 17)
- HNRNPA1 (heterogeneous nuclear ribonucleoprotein A1)
- LSG1 (large 60S subunit nuclear export GTPase 1)
- LZTS2 (leucine zipper tumor suppressor 2)
- MALT1 (MALT1 paracaspase)
- NEMF (nuclear export mediator factor)
- RANBP17 (RAN binding protein 17)
- TNPO3 (transportin 3)
- TPR (translocated promoter region, nuclear basket protein)
- XPO4 (exportin 4)
- XPO7 (exportin 7)

Further genes annotated to more specific terms (87):
NXF1, DESI1, NUP107, NXT1, F7DC82, ENY2, GLE1, DDX39B, RAE1, NUP155, PHAX, POM121C, POLDIP3, NCBP2, SMURF1, FYTTD1, TGFB1, NUP160, NUP85, SRSF3, RBM33, EIF6, NPAP1, F6W8R8, NXF3,
THOC5, BUD23, ZC3H11D, NUP93, RANBP3, NUP88, PKD1, XPO6, XPO5, SDAD1, STRADB, LTV1, EIF4A3, NUP133, RANBP3L, NCBP2L, CCHCR1, RPS15, THOC1, NOP9, NMD3, A0A5F8A4L4, NUP188, NUP62, ANKLE1,
LOC709576, DDX39A, A0A1D5QKR8, THOC2, PCID2, THOC6, NCBP1, CALR, NUP214, SFN, MCM3AP, XPOT, LOC706140, NUP98, SEM1, STRADA, HNRNPA2B1, NXT2, FMR1, CHTOP, NUP42, NPM1, DDX25, ZC3H11A, NUTF2,
RAN, THOC3, NUP153, A0A5F7ZSP5, ALYREF, EGR2, RBM8A, LOC693880, THOC7, YTHDC1, XPO1, IWS1
